GOBP_NEGATIVE_REGULATION_OF_PROTEIN_SERINE_THREONINE_KINASE_ACTIVITY
Homo sapiens, MSigDB 2026.2.Hs, GO biological process

negative regulation of protein serine/threonine kinase activity

Exact source: GO:0071901

Members (30):
- CDKN2A (cyclin dependent kinase inhibitor 2A)
- PKIA (cAMP-dependent protein kinase inhibitor alpha)
- HIPK3 (homeodomain interacting protein kinase 3)
- TFAP4 (transcription factor AP-4)
- STK38 (serine/threonine kinase 38)
- NPPA (natriuretic peptide A)
- APC (APC regulator of Wnt signaling pathway)
- DEFB114 (defensin beta 114)
- PDCD4 (programmed cell death 4)
- AGT (angiotensinogen)
- MAPK8IP1 (mitogen-activated protein kinase 8 interacting protein 1)
- GADD45A (growth arrest and DNA damage inducible alpha)
- PTPRJ (protein tyrosine phosphatase receptor type J)
- ADIPOQ (adiponectin, C1Q and collagen domain containing)
- NOLC1 (nucleolar and coiled-body phosphoprotein 1)
- PTPN22 (protein tyrosine phosphatase non-receptor type 22)
- LYN (LYN proto-oncogene, Src family tyrosine kinase)
- RGS14 (regulator of G protein signaling 14)
- PYCARD (PYD and CARD domain containing)
- PAQR3 (progestin and adipoQ receptor family member 3)
- LATS1 (large tumor suppressor kinase 1)
- PTPN1 (protein tyrosine phosphatase non-receptor type 1)
- CDK5RAP3 (CDK5 regulatory subunit associated protein 3)
- CD300A (CD300a molecule)
- DUSP7 (dual specificity phosphatase 7)
- INCA1 (inhibitor of CDK, cyclin A1 interacting protein 1)
- DNAJA1 (DnaJ heat shock protein family (Hsp40) member A1)
- LATS2 (large tumor suppressor kinase 2)
- CDK5RAP1 (CDK5RAP1 mitochondrial tRNA methylthiotransferase)
- AIDA (axin interactor, dorsalization associated)
